Organism: Homo sapiens
Source: Harmonizome dataset ENCODE Transcription Factor Binding Site Profiles (part 2 of 3)
Set type: transcription factor binding site profile
Association: gene-transcription factor binding site profile associations by binding of transcription factor near transcription start site of gene in cell line
Measurement: transcription factor DNA-binding by ChIP-seq

Genes, continued:
SLC12A4, KCNH1, PSG9, IMMT, KLHL42, VCF2, FANCA, FAM178B, ATAD3B, PNPLA4, FAM156A, FHOD1, TRAPPC2L, TBC1D8, SNORA7A, CATSPERD, NEFH, DPP3, PRADC1, MIR4519, VWA5B2, CHRNA3, MDN1, MEPE, MARF1,
SNHG7, FNBP1, SEZ6L2, SLC35E2B, SOX10, GARIN1A, HCRT, PREP, ZBTB4, NCOA4, ZNF322, GEMIN4, SOX15, ROR2, MIR4709, LOC100128993, PAQR8, NUDT18, H2BC26, SNAPC5, PHC1, ZNF324, TMX4, ZNF438, USB1,
DCAF17, TINF2, LOC389247, SULF2, NHSL3, HEATR3, PAQR6, RAP2C, AXDND1, INPP5F, SLC2A4, FAM174C, COXFA4L2, SNRNP25, SCAND1, IRAG1-AS1, UMODL1-AS1, DECR2, FKBP7, CDC42EP4, ASIP, IQSEC3, MEMO1, LLGL2, ALMS1,
H6PD, CSDE1, ARHGDIA, GPRASP2, RHEB, HBG1, NUDT1, DPP7, HDDC3, RNASE8, MARVELD1, BBLN, RCOR1, KHK, USP53, POU5F2, BCL2L1, DCAF12, MIR141, C1S, EPN2, MIR577, DHRS11, HSD17B14, MIR143,
FBXO34, ZNF768, GLMN, ZCCHC3, PTPRE, BARX2, SNAR-G2, RHEBL1, SH3GL1, MIR4678, SH3BP1, KLF6, KRT73, CTSL, ZNF398, BLTP2, GALC, NCBP3, SNX19, MYOM3, CALM2, PPIL6, CEP152, ACTR3C, MEST,
CCDC117, ZNF670-ZNF695, ACTL7B, NPTX1, PAX5, NHERF1, GGT7, EPOR, ZNF133, NMNAT1, SLC10A3, MATCAP1, TCTA, ZNF551, CALB2, FSAF1, DLEC1, SIRPD, SOAT1, AQR, ZBTB47, COX20, CACNA1G, APOB, RLIM,
SLC6A9, ASB9P1, DPP9, ODAD4, RNF208, FAM223B, ABT1, TREX1, SETD2, ABHD14A, SLC25A10, HM13, MRM2, RILPL1, PROCA1, HS1BP3, C1orf50, ITLN1, POLR2A, STK38L, SBF1, ERMARD, MIR4780, SGMS1, PRNP,
MARK2P9, RASSF6, MOV10, ALKBH1, P2RY13, TRABD2A, ZRANB2, SYN1, LOC100134317, TIPARP-AS1, MTHFD1L, MRPS26, SS18L1, ARMCX6, LOC645513, NFE2, OR1E2, LYPD6, CDAN1, LRP5, ARMC12, RBIS, GGH, IGF1R, OR7G1,
SLC4A8, RAD54L, SBK3, LOC283335, CGNL1, ZNF165, UNK, BBS5, TRAPPC1, NXPH1, ECE2, MMP15, COLGALT1, BPGM, SMAD7, ZNF142, GADD45B, FLJ25758, PDE6B, MIR1245B, CELF1, HAPLN3, PPP1R16B, TPST1, TMEM39B,
ANKRD11, MYORG, ZC3H10, NUGGC, PPDPF, ADAMTS15, DAAM2, MIR3189, SPAG8, LMNB2, C4orf46, SEPHS2, HMGCR, CLDN4, ZNF746, HSH2D, PLK4, CPLX3, SFRP4, FTSJ3, C12orf71, APOBEC3B, DUSP3, TEX26, SYCP2L,
FAT4, PDLIM7, ZGRF1, TMEM135, COX6A1, RBM20, IDO1, UVSSA, ZDHHC12, ABHD14A-ACY1, PTGFRN, WDR81, OR2C1, HTRA4, CASC2, LAMC2, MIR4655, CASP9, MKNK2, ACYP2, DRD1, TMTC2, CFD, STAT6, PHACTR3,
C1QL4, C1orf174, FAM234B, FAM171A1, FBXO46, RMI1, TOX, DEPDC1B, PREB, DNLZ, MPZL1, INTS10, DIRC3, LINC00254, YWHAG, SPRY4, ZNF440, MRPL14, HOMEZ, LOC344967, ZSCAN2, SMCP, BIVM, NR2F1, TELO2,
SESN1, SSR4, CEP350, DAPK2, TM7SF2, SMARCA1, TRMT2A, BGN, REPS1, SMYD5, ACOX1, KLK8, H2AZ1, STOML1, LAMC1, NFYA, DUSP23, ALKBH2, COASY, LOC100506368, CX3CR1, RSRP1, APOA1, LOC100129520, BRF2,
TNR, LOC643339, TOMM7, MSH4, RNF38, SLITRK2, SMAD2, RRN3P1, ERCC4, ZNF48, MARCHF3, RNF7, KLF5, NFIX, EI24, ABR, AHSA2P, NANOS1, HMGA1, SCN5A, INSM2, MT1DP, TOR4A, GDF6, CC2D1B,
RAB4A, TMEM39A, GPKOW, DENND6B, ATP7B, TCAF1, KCNK12, NUP43, LAMC3, CDH15, FLAD1, ZFP36L2, TBC1D21, FJX1, LINC02716, ELOF1, PCDHA12, SAMD10, ADCYAP1, ISY1, M1AP, LRRC8C, PFDN4, THAP3, DMKN,
KAT2B, IRAK2, TNS2, WDR3, EXOSC8, SLC27A4, OR1E1, LINC00652, MRPL1, ARHGAP26, ZNF385D, PON3, PTPRN2, LINC00207, MELTF-AS1, HPD, ANKLE2, ZSCAN18, GLIPR1L2, KCNQ5, FBXO11, KLHL5, MIR3687-1, TRIB1, MIR3925,
SNORD8, CNNM3, IGBP1, AJM1, RPGR, RPL24, PTPRA, GATA3, CREG2, MTG1, EHD3, FXR2, TNFAIP8L2-SCNM1, THAP12, KCTD15, TRIM59, HINT2, CYB561, DUSP16, CCN1, CRIPT, PIP5K1C, FNDC3B, ATPAF2, CDH23,
KLK12, KLHL35, KCNH4, SLC25A45, SLC13A2, RBBP5, HNRNPR, FAM90A25P, ELMOD2, DHTKD1, GRIK4, ARHGEF40, CNOT10, CIB1, HNRNPK, PA2G4, DYNLT4, LOC100630918, FBXW5, HOXD10, SAGE1, MIR526A1, ZFYVE16, TNFAIP1, KRABD5,
TRIM52, DMXL2, AQP12B, PLAAT4, ADRA2C, DCTPP1, TCAM1P, TEDDM1, OMP, GXYLT1, TNFRSF10D, TSPAN12, NPY1R, ANAPC10, SFXN2, MGC16025, STAM2, TACC2, KCNE2, HMGN4, SLC11A2, SNAR-H, MMP26, SMIM5, GPR4,
ABHD6, SORL1, PTPRM, TNFRSF13C, PAPPA, BCL2, TMEM167B, IGF2BP2, FOXS1, CD22, LOC200772, DOCK9, LINC02908, RSU1, LMO1, SLC7A6, AIMP2, MAGI3, RIMKLB, LRRC36, BLM, CEP95, PXDC1, SNORD115-15, MIR3196,
BICDL1, IQCN, KIF21B, FFAR1, MBD5, DEFB123, FGFR4, RGS10, TTC21B, RNF144A, PPOX, ADRB3, MIR4652, UROC1, ARSA, KLHL8, ZNF839, MIR499B, EIF4EBP1, MYMK, MIR1243, SNORD115-8, EXTL3, FAM124A, THAP7,
RBL1, EME2, PARG, SNORA78, PCDHB18P, CNOT4, CEP104, FOXO1, HPGD, CDC123, SYNRG, WNT11, SLC22A17, INTS7, FADS3, INTS6L, NAA20, PUS7L, FGF13, IFIH1, SNAR-D, DOCK5, ABCE1, MIR630, LINC01588,
OCIAD2, MPV17L2, SCNN1G, WRAP73, FUT8, UBQLN2, MMP14, IZUMO4, APOC2, LINC00574, LANCL2, POLR1G, CHGB, RNF152, LOC439994, LHX8, NRG2, SNHG5, RINT1, TLL2, TSR1, TLN1, TUT7, JMJD6, YME1L1,
RHCG, HINT1, XPNPEP3, NEK7, BAD, TPR, MIR4792, ATP6AP1, LIG3, ITGAV, MIR770, UQCRC1, FUT4, RSPH10B, RGP1, FCSK, ZCCHC18, CDYL2, CSHL1, CEBPA, CPLANE2, DROSHA, NFIL3, CES4A, RARS1,
PIK3IP1, RGMB, MCCC2, DLEU1, EFCAB11, BBOX1, DYNLT2, ATG101, PDCD11, MIR365A, NAA40, YLPM1, CBY2, IMPDH2, MIR3680-1, CREBBP, NCKAP1L, LTB4R2, C14orf119, DAB1, RFK, MS4A15, POLR3GL, VPS8, POLR2L,
SLFNL1, HOXC10, CTTNBP2NL, MASTL, RNF141, RAB3B, ITGB3, SFR1, ZYX, FLJ44511, COL23A1, NFATC2, PACRGL, BMP8B, MIR602, PPP3R1, GTF3A, LINC02875, CBLL1, HAPLN1, AK9, DUSP22, RANBP1, LDLRAP1, PEDS1,
PCDHB12, HTT, POLR1F, ST13P4, FRMPD1, MYOCD, SRP9, EPHB6, PCBP1-AS1, EDN1, SBDS, HNRNPUL1, CDKN2D, FAM131C, LOC256880, PLCB2, C1orf52, MITD1, NHSL2, TEAD2, GJA10, JADE3, TTC28-AS1, SPRED2, SLC29A3,
DNASE2, TMCC2, TMEM266, LINC01011, AVIL, USP48, PXYLP1, MCM5, NXN, SNHG12, C1orf210, CNTNAP2, PXDNL, BEND6, SEPTIN1, ZBTB45, FANCM, CTXN1, MEGF11, AFP, BTBD10, SNORD114-22, AKAP8L, SRSF10, RBM38,
RPL18A, SPAG1, ZFX, PDK2, FTCDNL1, RFXAP, MVD, ETV2, MLNR, SNTA1, CD55, PITX3, TNFRSF25, CEACAM8, MIR3185, MGME1, USP25, RINL, DLK2, KLF10, WT1, MIR1250, AKR1C2, ZCCHC12, TSR2,
DDX60, LOC728084, MIR144, RALBP1, REST, MAP4K5, CSF2, CIMAP3, OLIG2, RAB1A, HOXC4, TMEM123, SNX33, SLC46A2, RPL26, HAMP, CD80, BPIFA2, FUZ, COQ10B, NKD1, WIZ, LOC285626, ATP1B1, MITF,
CATSPER4, PHYHIP, ZNF28, RAB11FIP2, ZNF184, MEX3C, NMRK1, HADHA, BYSL, SLC5A9, ACTL9, OXLD1, LOC100506023, LETM2, HSPB7, LINC00229, ZNF703, CASP7, EIF5B, PPP1CB, MIR3648-1, TPD52L2, ZNF268, FLJ21408, SOCS4,
TAFA3, POLR2J4, PCDHGA7, MED17, NDUFB3, CELP, MIR3684, S100A7P3, STK38, RIF1, CNTN5, LGALS7, CEND1, SEC22C, FAIM2, MIR4472-2, BOD1, PTPRVP, RPL32, PEDS1-UBE2V1, P2RY8, PACS1, LOC100505549, RAPGEF1, ZYG11A,
MAPK1, LIMA1, DLAT, KMT2E, B4GALT4, HIF3A, HACD2, CAVIN2, DISP3, LOC150776, GATAD2B, MCUR1, LIN54, PTH1R, N4BP2, MTHFS, H2AC13, MIR4531, LOC391322, LINC00226, CAMK4, NR1H3, CDKL4, ATP2B4, NCDN,
CRELD1, GLI1, RSPH6A, TEX11, ESRRA, IWS1, MIR4743, ARHGAP19-SLIT1, ATP6V0CP3, EHD1, CADPS2, KRTAP5-10, PPY2P, LRBA, LGALS1, ENTHD1, DYNLT2B, COL13A1, SNORD34, ELOVL7, LINC03103, RFX7, CBX4, NCOA7, ZNF100,
GATAD2A, SNX15, EEF2KMT, INPP4A, KDELR3, RPL36A, COBLL1, MED23, TH, KRT82, TCF12, NFIC, DPH7, RPAP3, TMEM145, SCGB1C1, TTC38, NECAP2, MIR223, NAXE, DGKA, UBL7, CSNK1G3, ATP6V1F, ESR1,
GYPB, KCNH6, RNF44, SPTB, FLNB, MUCL3, ESRP1, SAT1, KLC3, ASGR1, FLT4, IAPP, OR4N5, MIR4435-1, SNX10, HIC1, MAN1C1, PCDHA9, FZD4, TLCD3B, MICALL1, SNORD4A, MBD2, LOC148413, PCBP1,
SNORD42B, FAM223A, SYNJ2, WNT9A, SUV39H2, PIGN, NGDN, TRNP1, CRIM1, TWSG1, CSF3, UBAC1, CT55, RPL38, RABAC1, CD2AP, ACY1, TIMP2, HSD11B2, ADAM11, GNAS-AS1, BAIAP2L1, RPL23A, NSMAF, KCNA1,
NSFL1C, IFNL2, MIR3529, SLC28A1, TMEM35B, ANKRD20A11P, HEPACAM2, NSA2, STT3B, PPP1R42, MIR20A, XRN2, CES3, STYK1, HEXB, EFNB2, BPI, SLC39A10, MZT2B, SIRAL2, PCDHGB6, DIP2B, DIRAS2, YAF2, ROBO2,
CHUK, CSNK1A1, EIF2S3, JMJD7-PLA2G4B, ITGA9, SPSB4, SLC1A5, STAU2, ALDH6A1, MIR210, MIR1287, IRAK1, ANKLE1, TRIM16, MGST3, PAIP2, MRPL58, NME9, PHETA2, PDGFRA, DDN, SNORD114-23, SNORD48, SNORA24, EML3,
RPS19BP1, CEP85, VPS50, TMEM216, GALNT2, SETD6, PCBP2, TSHR, KIF20A, ULBP3, PLOD2, ELMO1, SEPT5-GP1BB, SLC25A17, SLC16A9, CACNG7, PODNL1, PER2, RUFY2, ODAD3, NR1D2, PMM1, B2M, EHBP1L1, LRRC37A3,
HEBP2, ATP6V0E1, AFG3L1P, NECAB2, STAR, RBM25, TRIM13, C11orf96, GLRX2, LAMA1, PRDX6, SQOR, ABCB10, SLC6A6, SH3GLB2, CEP126, SP8, L3HYPDH, C2CD3, DESI1, LRRC59, KDM3B, APOC4-APOC2, P3H3, HIF1A,
CPS1-IT1, SDK1, CD164, PARP1, TMEM179B, NUDT5, KCTD11, SRD5A3, CELSR3, DAB2, IER2, UBE2Z, TIPRL, AP3M2, RAN, ERP29, RAB14, NECTIN1, PSMG3, LCE3A, LOC100506746, NMI, TBCB, MROH8, CHRND,
C18orf54, ERBB3, ELAVL3, FHIP2A, MED13L, OCA2, RPGRIP1L, SERPINE1, NUP210, COX6C, KCNS3, PTPN9, IL1RAP, CASKIN2, CTAG1A, SLC14A2, PSMC4, TTC39B, UBE2Q2P1, FREM2, CPSF1, CCNE2, EAF2, BAX, POLDIP3,
GRIA4, RTKN, SYNE2, MFSD8, PCDHB10, KPNA3, THUMPD1, PAFAH1B2, HCG11, CSNK1G1, MIR1470, MRPL42, ZSCAN12, RNF41, COMMD7, CYSTM1, CHD3, OR51E2, AKT1, BDP1, NPR3, AZI2, ZNF263, LOC145783, CFAP52,
EEIG2, COL9A2, STRA8, GIGYF1, SLC25A23, ESYT2, FTO, RPL27, NLRX1, OGDHL, ZNF416, KCNN4, ATP8B3, CBLC, SEMA3C, CEMP1, CRYBA2, HMGXB3, DUSP12, AUP1, RNF39, E2F5, LAMA5, ZNF385A, GGTLC2,
FLJ45513, PIGC, DYRK2, CFTR, ATG12, SLC38A5, ACTC1, ABCB7, ZNF639, RRH, NME3, ATP6V0E2, PCBD2, UGT8, SNORD115-22, TFAP4, TMEM208, LINC00029, LOC285740, PUSL1, PTRHD1, TLR6, ZNF556, C19orf81, SHTN1,
CETN1, CREB3, PLXDC1, TMEM237, PCDHGA11, AGBL3, EPB41L4A, VNN3P, ANKS6, SEZ6L, GZF1, EZH1, CTNNBIP1, TGIF2, KCNH3, SLC25A34, CAMK1D, PCLAF, SNORD115-35, R3HCC1, WDR25, HEXIM2, RNF187, CFP, ICA1L,
RSRC1, PADI6, UBXN1, BTG1, ADGRG3, GDF5, SREBF2, TPT1, ZNF491, MIR92B, HDAC9, SSTR5, BICRA, TMEM198, TECTA, SAXO4, AARD, USP20, NANOS2, MXI1, TTLL10, ARMC7, LOC150935, FOXD2, NRTN,
DND1, TMEM250, NOXA1, RTP3, RPLP2, SLC39A14, FAM25A, NOL4L, GHITM, PCDHA7, NUDT3, DHRS4-AS1, IVNS1ABP, B3GLCT, LINC00235, GTF2IRD2, CCDC107, FBN3, MIR1275, TIGD1, SMG5, ZFAND6, SENP3-EIF4A1, ZEB2-AS1, RNF2,
JAK2, ST8SIA5, CXorf66, DUSP7, SYK, CAPN7, VPS33A, AFDN, ABCC5, ODAPH, CD14, ANKRD42, TMTC4, DNAAF3, TRAK2, PPA1, LRRC58, KCTD19, ANKK1, RBPJ, SCGB2B3P, DEFB121, COPS7B, MIR4322, PRSS33,
AOC2, PRDM1, RAB2B, PHLPP1, IFI30, CNOT12, SELL, FLJ42351, SAXO2, LOXHD1, PADI2, FBRS, FAM193B, MIGA2, INSL6, GAB1, RSPRY1, RAB43, TMEM131L, POGLUT2, POU2F2, DMC1, MIR4739, FAAH2, C3orf36,
FAM32A, MOAP1, CAPSL, STPG2, TARBP1, NIFK, PTGER1, MRAS, BRAP, CDK9, OSGEPL1, BPTF, CASP3, COPZ1, TBC1D20, PRDM13, METTL2A, C1QTNF8, C9orf163, MAP2K1, LDHB, CENPB, R3HCC1L, HDGFL3, CASP10,
MYO19, ZFYVE28, RSPH4A, CLOCK, ANGPTL4, PABPC1, ZNRD2, SQSTM1, ENTPD6, FAM106C, PDLIM1, MIR4754, TAF9, MBTPS1, TUT4, RHBDL1, RAB3GAP1, PHOSPHO2, TOPORS, PRMT3, XCR1, ANKRD53, H4C4, TMEM52, DRAM1,
ATP8B2, INS, PTK2, GPR31, AKAP1, DNAJC4, ARHGAP11B, FSBP, MIX23, FBXO42, ZNF197, C2orf81, TMOD4, MIR4740, H4C14, SEPTIN6, TAF3, NKX2-1, EGR1, AHCYL1, ADK, SNAR-A1, MTF1, ELL3, VBP1,
ARG2, GSTA2, MARK2, MIR4781, HSD17B6, PCSK7, PCDHB11, POFUT4, VDR, PRSS48, TM4SF20, MIR101-1, PHF1, ZNF70, TPTE2P1, H2AC2P, TAF10, SP2, MIR4787, SEC31B, MYO1B, CCDC66, LOC644145, GRIN2D, MCEMP1,
PCDHGA12, TMEM50B, VIM, DAPK1, KRTAP7-1, RPS14, MAGT1, IRAG1, LOC100128164, FOXO3, PPP4R3B, SCARA5, ODR4, LAMTOR2, EPPIN, TNFRSF10B, LOC727896, WDR90, GMPS, DPY19L1, FZD5, THRA, PCDHGC3, CBR4, PSMG4,
IDH3G, SV2B, CFAP95, GP1BB, MIR124-3, ART4, CDX1, GLTP, PHF12, SNORD114-20, LIPT1, SLC7A2, SPG11, NFKBIA, ZC3H14, USP12, FAF1, APOE, EFNB1, MYRF, LPAR1, HIPK2, NPC1L1, BCAM, C12orf56,
PRSS27, WDR86, SP4, STXBP2, DHRS4L1, TFAP2C, KLK10, SLC60A2, BRWD3, MIR139, TMED8, LDAF1, TBX21, IDH1, PMVK, GGTA1P, CYP26A1, NTMT1, AACS, ACOT7, LOC284632, SNORD60, LMOD3, CKB, HSPH1,
MIR1233-1, WDR18, SLC26A1, SLC24A1, TRIM3, SPAST, SH3GL3, CLDN2, CYP2A6, AMFR, JMJD7, PSG1, DZIP1L, DYRK3, PPP1R14A, DHX35, A2ML1, STK4, CIMIP2C, PDSS2, SPATA25, PTGIR, LOC283194, PIGO, TRIP10,
ACTL10, C1GALT1C1, HARBI1, LGR6, TEKT4, SRPRB, NEU1, PGCKA1, GH1, GAK, OSBPL6, IFT27, FOSL2, GABRA5, MYO9A, MRPS18C, ARF1, SLC43A2, NFATC4, INSRR, DLL4, NHS, BCO2, ISG20L2, DSC2,
ZNF468, ZSWIM8, LONRF2, ZNF234, TUBA1C, UNC119, METTL25B, ATP5F1D, EYA3, H2AZ2, SNORD42A, DAZAP1, SDC1, CHRNB1, NAT14, ARHGAP12, NUS1, ADAMTS17, TMEM255B, SIAH2, ARF4, IRF1, LOC284294, CEACAM6, TYW1B,
TRAPPC5, LOC399815, ATG16L1, SNORA84, YTHDC1, INPP4B, PPP1R9B, FSIP2, CREB3L1, CLCN7, LOC100270804, SLC34A1, UNC5B, ATP6V0C, CFLAR-AS1, STEAP2, KMT2A, UBIAD1, CD1B, MTO1, LOC100499194, TTLL1, SLC25A44, ACAD10, HARS2,
FAM78A, COL16A1, WSCD2, SPRYD7, MAIP1, CCDC149, RCC2, FYN, MT1IP, ABO, AGBL2, MIR4779, RBFA, MIR718, ATXN7L1, SH2B3, KRTAP5-5, RUVBL2, SLFN12L, P2RY1, MYH7B, DNAJB14, STX3, USP4, NAGK,
KDM5A, ATF6B, SNORD126, KIZ, GCLC, POLR2C, ETHE1, DIRAS3, PRR5, CDK3, GAB4, FUBP1, EXOSC2, BIK, NIP7, TMX1, DRC12, THEM4, TSEN54, CTDNEP1, PHLDB3, CXCR4, RTL8A, RBM22, RETREG2,
CA1, ARL4A, KHDC1L, EXOC3L4, LOC100132891, RPS26, ALG8, TEC, ATP5MC2, TLCD1, COPRS, TLR5, HBP1, AGAP3, ERLEC1, MARCKS, HEATR6, HSDL1, TAMM41, WDR19, GRB2, MAP1LC3C, FAM225A, FLNA, DTWD1,
SLC12A3, BRWD1-AS1, SMAGP, RUSC1-AS1, SLC2A13, HYCC1, INSYN2B, SOWAHD, SOD3, CT45A3, PPIL1, MEAF6, QTGAL, RAP2A, WNT1, AMIGO3, NFKB2, KIAA0232, GUCY1A2, JADE1, FOXA1, RASSF5, UFL1, TCEA2, ATG13,
RASA4, PAK6, METTL2B, TFG, H2AC20, CLSTN2, MIR145, UBOX5, ZNF808, RIPOR3, MINDY2, CEP43, SSU72, ASB6, KPTN, EXO1, MIR589, NPHP4, FBXL13, SGPP1, DNAJB1, YIF1A, LGI3, ATP13A1, NRF1,
UBC, CD38, EARS2, WNT3A, ZNF833P, TADA1, GABARAP, METTL23, BRS3, KIF15, ASAP2, GALNT4, MIR4323, RPL7, ALDH9A1, SLC4A3, ZNF611, PSMB8, NPHS1, CCDC85A, CBS, MCCC1, RPL7L1, INTS1, FAM222A,
SNORD116-9, RPL23AP82, COMMD2, PHKA2, KCNG3, PTGR1, ROR1, PPM1N, WARS1, ENC1, USP14, APAF1, SMIM29, B3GALT4, MIR520C, LONP1, DECR1, CIT, SAMD4B, PHACTR4, LACTB2, PDE4A, TK1, NALF1, NFE2L2,
CNPY2, GRIN2C, FLJ33534, AARSD1, EPC2, RHOQ, MAGEB2, RMC1, SPOUT1, GIMAP5, CKLF, NCR2, ANP32B, ARHGAP42, SLC9A5, LCN15, PTMA, KIF13A, MOB2, COX8A, SELENOM, ELAPOR2, QTRT1, C3orf49, LINC00173,
CCDC148, RPS27L, TIFAB, CDC20B, ZDHHC5, TRO, LOC100133286, PFN2, FSCB, CTR9, TDRKH, FGF1, HTR3B, RHBDL3, VSTM5, TIGD3, REXO2, ZNF503-AS2, THRB, TBC1D10A, MIR769, AEBP1, MYL9, NAPRT, GDPD3,
DTD1, HNRNPH3, PCNAP1, TLCD5, HSPB6, MGAT5B, TFE3, MIR567, APOL5, TCP11, POMT2, AZGP1P1, CSTF2, ANKRD44, LOC643542, N4BP2L2, C1QC, CMTM4, LEMD1, CYP26C1, EIF3F, ACBD4, WRNIP1, HSD17B11, STK17A,
VILL, ASRGL1, APOL1, MAN2A2, EFNA1, FAM227B, ICAM4, METTL17, LYST, IL17C, NDUFAF4, PAK1, CCBE1, TMEM156, FFAR3, KRTCAP3, YPEL5, SIDT2, MIR188, SSNA1, RAB3A, LOC284648, BICDL3P, CCR5, ZNF224,
WNT9B, LOC100130093, RIN1, CCDC74B, MIR2861, GRK5, FAM131A, VEGFA, SLC17A5, CD300LG, USP27X, P2RX5-TAX1BP3, RREB1, SNORA14A, PXN, TBPL1, SIPA1, H1-10, LOC730101, VTRNA1-2, OR7E91P, TPPP3, SLC38A10, ENO1, GABPB2,
SSRP1, SLC38A1, TMEM158, GPR3, COL19A1, COCH, LATS2, ZNF256, MIR451B, SLC5A10, ADPGK, BCAS4, ZNF697, PABIR1, ZDHHC14, BECN1, PRKCD, MCFD2, INPP5K, PPP2R5E, INAVA, VPS26A, STX1B, RPL32P3, EOMES,
ABCB6, FADS6, PDIA4, PPM1D, HYAL2, ELP1, SCN9A, MORC4, GINS4, GTF2H2, ZBTB7A, POU2F3, ARHGEF18, PCDH1, NSG1, TSC22D4, ZFP42, HPGDS, RPL15, HDAC2, LAMTOR1, ANKRD46, POLR2H, SMIM12, KCNA4,
PRDM4, MYOZ2, FERMT2, ZHX2, LETMD1, FCHO2, RPL26L1, CHD9, CDK2AP1, TSPAN15, HERC6, SCN2A, LOC613038, LOC100192426, KDELR1, PAQR4, DENND5A, SERINC4, VAV1, LRWD1, NBR2, TSGA10, INCENP, ERMN, GNA14,
SYPL1, MIR3661, BRD3, JADE2, PKN1, RPIA, BIRC3, SLC25A6, GATA5, MADD, SETD7, H2BC13, MIR18A, MIR3074, RGL2, ADAMTS10, ALG10B, AFTPH, C2orf72, PIWIL1, NDUFA8, ANKRD20A3P, DCTN1, SCN3A, MIR3913-1,
RAB24, NHERF2, HOXA9, LOC115110, GPER1, COQ6, LOC646903, ETV1, ATP6V0D1, TRAM1, ATP10D, OVCA2, KIT, CREB5, CATSPERZ, CPAP, IL6, PINX1, PCGF1, ISG20, MIR484, KIAA1549, NPR2, CAMKK2, ZNF180,
SPATA31C1, VPS13A, ZC4H2, PTGDR2, RELCH, SSBP1, SFN, PCDHA10, OR11G2, PIM3, SOCS2, EDAR, USH1G, NOM1, KIF26A, EIF2B2, NECTIN2, PGAP4, PHAX, DNASE1, ZNF417, ZNF236, GAMT, RANBP10, SCRIB,
TMEM141, SNORC, PLEKHA2, PLEKHB2, SRGAP3, ANKH, NTSR1, FGFRL1, NEO1, GDPD2, MIR4515, H2BC8, TMEM129, CBFB, UQCC5, GRB10, PTH2R, PALM, FOXL2NB, LOC100652770, MRPL34, SULT1A2, SPOCK1, TEAD3, OXGR1,
VIT, CENPBD1P, HDAC7, ZNF788P, ANKRD50, FADS1, CRY1, KIF25, MRPS11, PGLYRP2, SCUBE2, SNUPN, HINT3, MIR3591, HAUS3, CMKLR1, C3orf18, LTBP1, ABCD1, PLK1, BAZ2A, RRS1, SNAR-C4, RNF139, ITGB2,
ADAM17, SNAPC3, TMCO4, MRPL41, APOC4, GNB1L, FRS2, NSUN5P1, AATF, CCNT2, SIVA1, LIN28B, MSANTD3, JUN, KCNQ3, PABPC3, GFUS, BNIP3L, SPI1, ZNF747, CTAG1B, ELL2, AIRIM, C1orf220, MYL12A,
RAB31, ALKBH5, RNASE7, DUSP11, PKHD1, CARHSP1, RPP25, TCF7L1, LINC00482, NBPF15, LRRC34, ERI1, ATP6V0A4, LETM1, MYH9, MAML2, CNPY1, SNAR-G1, CRACR2A, ARIH2OS, CHCHD5, PIGP, FBXO33, NCF4, SRP54,
SANBR, APBA1, SPEG, ANKRD20A4P, PDS5B, EIF3D, KRT17, PRMT5, CD274, RAC3, KIAA0319L, KIRREL1, MIR3692, PNRC2, ZAR1L, VSTM2B, PSMB7, CD99P1, EID2, MYO5A, SLC25A38, EEF1AKMT2, RCCD1, C8orf82, ANKRD18DP,
HNRNPLL, MZT2A, CDC42BPG, SFPQ, ART1, CAP1, PCDHGA6, ZNF195, EIF3G, NCF2, MAT2B, KCNJ12, MLH1, XPO7, INO80D, CCDC85C, MANEAL, ATP2C2, ZNF512, CST2, PEX12, MOSPD3, SLC25A19, DRG2, ARHGAP17,
IFI35, HTR7, PLEKHA5, STARD10, NUDT17, H2AC21, SNAI3, OR4N2, RHOG, YKT6, ZDHHC7, MORF4L1, LINC01621, CIAO1, SSH2, ZNF473, BANF1, YY1, CAPNS1, MRGPRX4, ZC3H12D, NIPSNAP3B, RASGEF1A, C1QTNF12, CEP162,
LRP11, UBFD1, CASP8, TRIO, ADIPOR1, TMED10, TAF1C, TMEM205, SH3PXD2B, ZC3H7B, HYKK, CPA1, MAPK8, DRD3, EIF1B, RAB13, ZNF701, GBA2, PIM2, MANSC1, PSMA1, COL22A1, LOC100288814, EOLA1, C10orf71,
MARCHF9, RHBDF1, SLC16A14, ARPC5L, KCNA2, KCNE1, PHTF2, MAP3K4, ZNF175, FAM167A, KCNF1, FCHSD2, OAF, MAD2L1, TMEM67, DOCK8, POFUT1, MIR136, NF2, METTL25, SPIN2B, OTULIN, LMAN2L, CPLX2, TMCO6,
LRIF1, NRBP1, ZNF687, TRIM14, PSMG2, LILRA6, SLCO4C1, RAVER2, LOC100507501, PRPF40A, CNIH1, UQCRH, ZNF593, MAP3K20, CYBRD1, SDHAP3, SEPTIN7P9, MAP1LC3B, KCNT1, BMF, C1RL, TCAF2, DEF8, ZMIZ1, ZNF248,
TUBE1, RXFP3, SEC62, PPM1G, LHFPL2, MAT2A, NMUR1, MBOAT7, AASDHPPT, GLOD4, PCID2, SNORA17A, UNC50, TRIM7, WNT4, FRYL, LMOD1, GBA1LP, TGFB1I1, MIR759, CRTC3, HCG25, SLC37A4, CNMD, BAK1,
APLF, CSH1, NFASC, PRAF2, EXD1, GGA1, YTHDF1, CALR3, DCAF15, VTN, CKAP2, ITM2B, FAXC, NUP153, MADCAM1, TWNK, AIF1L, SLC35B4, SLC16A1, LRRC42, IFT38, XPR1, PARVA, EXD3, HPCA,
PRPF38A, ZNF304, PRAME, STX10, GSS, AFMID, UNC45A, TRIB2, TRIM4, ERBIN, TRA2A, GATA6, LINC00696, SNHG20, KMT5C, ZNF799, TENT5A, ARRB1, BRD7, ADAMTS16, ZNF511, ANAPC5, NCBP2, CCNB2, RPL22L1,
PRPF40B, FBXL6, ATCAY, GORASP2, CYP20A1, NOP10, RASIP1, RHOF, CMC4, DDX18, SOHLH2, MYO15B, PHOSPHO2-KLHL23, MGARP, MARCHF7, GAB2, PTCHD3, TRAPPC8, NCOA6, CLUL1, P3H4, QSER1, DNPH1, ZNF134, UBE2T,
KCNK5, DDX3X, ANTXR1, NGFR, GDAP1L1, RASD1, SAA3P, NKX3-1, MVP, PVRIG, ELMO3, ACSF2, SIRT4, ATXN1, PIGL, HCFC1, FNTB, FRAT2, SNRPE, DMAC2, WDR73, SLC52A2, ATP6V1G1, MFSD12, NRGN,
MYO5B, NAA50, GRXCR2, TULP2, VWA1, RTN2, AARS2, SMIM7, JAM2, BOLA2, GUSBP5, MAN2B2, ENTPD4, CDCA7, PRELID1, SNAR-E, KCNK15, MIER3, MIR3124, FAM66C, CCDC74A, PLCD3, MAP3K13, CLN3, CRIP1,
NDUFAF6, ZGPAT, APMAP, PLK5, GTPBP10, KDM2B, PARL, RWDD3, CCDC47, RNF24, TIMM8B, KPNA6, MIR4420, ZNF674, NADK2, PCDHA11, THAP2, RALB, PSEN2, PRIMA1, PPME1, ANKRD63, PNMT, TLE6, LSM14B,
RIT1, PCIF1, H3C2, HPS1, SHBG, NBN, KIRREL3-AS3, MIR1306, DTX4, CNP, C12orf42, ESR2, C1orf35, RPS2, BZW1, TOMM6, DDOST, EXPH5, FAM187B, ANAPC11, ZCCHC17, RADIL, RGPD8, METTL8, CENPV,
PNPLA6, MIR4712, RBM43, ZNF18, AXIN1, GSTZ1, MAST3, KISS1R, MIR4695, XRCC6, FAM234A, TERF2, HNF1A-AS1, HSD3B7, NCKAP1, ORC2, IDS, SNORD4B, RWDD4, PARP16, FASTKD5, FAM199X, FDPS, CEP70, UGT1A5,
GGACT, PPP1R37, VCP, SNHG9, ATXN1L, KCNJ2, DSE, TXNDC9, MIR3907, SNHG32, WDR38, TULP3, MTMR9LP, OXT, MIR126, ARRDC3, PUS7, ZFP62, HAPSTR1, DENND1C, FGF9, PTK6, ARL5C, ZNF521, MAPK8IP3,
LDHC, MEAK7, SCNN1A, MIR4521, ZC3H7A, ACTR1A, LSMEM1, NHLRC1, PSMC6, SSH1, RBM17, CUX2, NDFIP1, RAB27A, ITPRID2, XRCC5, LRRFIP2, ELP5, DHRS13, NHEJ1, HCN2, TNFAIP3, ZHX1, KCNH8, ZNF253,
WARS2, ZZZ3, TEN1-CDK3, KHNYN, CCNG2, RTN4RL2, PNP, MXD3, COPS8, LRP5L, UNC13D, SLC26A11, TMEM238, LCN2, H4C2, SNORA17B, CPED1, MMP16, ABCA1, GDPD1, BPIFC, GLCCI1, MUC5B, RUBCN, IST1,
FAM117B, GPBP1L1, VEGFD, TPSG1, SEPTIN9, ALDOC, TSSC4, RHNO1, GHRH, TAF15, BEST4, CLDN1, KLLN, GGNBP2, MIR9-1, POLR2J2, NPC1, SEMA5A, RPL36AL, STYXL1, LPXN, TNNI2, KIF14, TTC13, GAS6

Gene set: CTCF_K562_hg19_4
